# dihydrolipoyllysine-residue acetyltransferase activity

Organism: Candida albicans SC5314
Source: Gene Ontology annotations
Aspect: molecular function
Evidence codes: IBA biological aspect of ancestor; NAS non-traceable author statement

Catalysis of the reaction: N(6)-[(R)-dihydrolipoyl]-L-lysyl-[protein] + acetyl-CoA = N(6)-[(R)-S(8)-acetyldihydrolipoyl]-L-lysyl-[protein] + CoA.

Genes annotated directly (2):
- KGD2 (alpha-ketoglutarate dehydrogenase): enables, NAS PMID:15387822
- LAT1 (dihydrolipoyllysine-residue acetyltransferase): enables, IBA

Identifier: GO:0004742
Synonyms: dihydrolipoamide S-acetyltransferase activity
Parent terms: is a S-acetyltransferase activity; is a catalytic activity, acting on a protein
